# RISC complex

Organism: Candida tropicalis MYA-3404
Source: Gene Ontology annotations
Aspect: cellular component
Evidence codes: IEA electronic annotation

A ribonucleoprotein complex that contains members of the Argonaute family of proteins, small interfering RNAs (siRNAs) or microRNAs (miRNAs), and miRNA or siRNA-complementary mRNAs, in addition to a number of accessory factors. The RISC complex is involved in posttranscriptional repression of gene expression through downregulation of translation or induction of mRNA degradation.

Genes annotated directly (1):
- CTRG_05913 (uncharacterized protein): part of, IEA

Identifier: GO:0016442
Synonyms: RNA-induced silencing complex
Parent terms: is a RNAi effector complex
